microRNA set: SLK
Species: Homo sapiens
Database: miEAA, miRTarBase mature

microRNAs (10):
- hsa-let-7c-5p
- hsa-miR-20a-5p
- hsa-miR-20b-5p
- hsa-miR-21-5p
- hsa-miR-615-3p
- hsa-miR-519d-3p
- hsa-miR-93-5p
- hsa-miR-17-5p
- hsa-miR-106b-5p
- hsa-miR-484
